acid secretion
Gallus gallus, Gene Ontology annotations

The controlled release of acid by a cell or a tissue.

Identifier: GO:0046717
Parent terms: is a secretion
Child terms with annotated genes: gastric acid secretion (3); gamma-aminobutyric acid secretion (1); bile acid secretion (3)
Aspect: biological process
Evidence codes: IEA electronic annotation

Genes annotated directly (1):
- DDO (D-aspartate oxidase): involved in, IEA

Further genes annotated to more specific terms (7):
- KCNQ1 (potassium voltage-gated channel subfamily Q member 1)
- ABCB1 (ATP binding cassette subfamily B member 1)
- SLC51A (solute carrier family 51 subunit alpha)
- CHRM5 (cholinergic receptor muscarinic 5)
- BEST1 (bestrophin 1)
- SLC9A3R1 (SLC9A3 regulator 1)
- HRH2 (histamine receptor H2)
